regulation of leukocyte cell-cell adhesion
Gallus gallus, Gene Ontology annotations

Any process that modulates the frequency, rate or extent of leukocyte cell-cell adhesion.

Identifier: GO:1903037
Synonyms: regulation of leukocyte adhesion; regulation of leukocyte cell adhesion
Parent terms: is a regulation of cell-cell adhesion
Regulates: regulates leukocyte cell-cell adhesion
Child terms with annotated genes: regulation of monocyte aggregation (2); negative regulation of leukocyte cell-cell adhesion (45); positive regulation of leukocyte cell-cell adhesion (90); regulation of leukocyte adhesion to vascular endothelial cell (10)
Aspect: biological process
Evidence codes: IEA electronic annotation

Genes annotated directly: involved in, IEA (16):
A0A8V0YKA4, BCL6, BG1, BG3, BG5, BG8, BGV, BTNL13, BTNL14, BTNL15A, FUT4, FUT7, HHLA2, JAK3, LOC101751912, MOG

Further genes annotated to more specific terms (124):
A0A8V0X9R3 A0A8V0XY91 A0A8V0YHD2 A0A8V0YNK0 A0A8V0YZH6 ABL1 AMBRA1 ANXA1 ARG2 ASCL2 ASS1 B2M BLB1 BLB2 BMP4 BRD2 CARD11 CAV1 CBL CBLB CD276 CD28 CD3E CD47 CD5
CD81 CEBPB CHST2 CRTAM CSK DLG5 DMA DMB1 DMB2 DOCK8 DUSP10 DUSP3 EP300 EPHA4 ETS1 FADD FBXO38 FOXJ1 FYN GATA3 GCNT1 GLI3 GLMN GPNMB HAS2
HSPD1 HSPH1 ICOS IGF1 IGF2 IGFBP2 IHH IL12A IL12B IL15 IL2RA IL6ST IRF1 JAK2 KLHL22 LAG3 LAPTM5 LCK LGALS3 LOC101748987 LOC107050724 LOXL3 MHCY2B1 MHCY2B2 MHCY2B7
NCK1 NCKAP1L NFAT5 NFKBIZ NR4A3 OPA1 P23068 PAG1 PCASP1 PCK1 PIK3R6 PPARA PPP1R36 PRKAR1A PRKCQ PRKCZ PTPN22 PTPRC RAG1 RARA RASAL3 RASGRP1 RC3H1 RC3H2 RHOH
RIPOR2 RUNX3 SCRIB SDC4 SHH SKAP1 SOX12 ST3GAL4 TBX21 TFRC THY1 TMEM131L TNFRSF21 TNFSF11 TRAF6 TYK2 UFL1 VSIR VTCN1 WNK1 YWHAG ZBTB7B ZC3H12A ZMIZ1
